Organism: Mus musculus
Source: Gene Ontology annotations
Aspect: biological process
Evidence codes: IEA electronic annotation; ISO sequence orthology; ISS sequence or structural similarity

Genes annotated directly (1):
- Setx (senataxin): involved in, ISS; IEA; ISO

Further genes annotated to more specific terms (4):
- Ppp1ca (protein phosphatase 1 catalytic subunit alpha)
- Ppp1r10 (protein phosphatase 1, regulatory subunit 10)
- Prr3 (proline-rich polypeptide 3)
- Wnk1 (WNK lysine deficient protein kinase 1)

GO term: positive regulation of termination of DNA-templated transcription
Any process that increases the rate, frequency or extent of DNA-templated transcription termination, the process in which transcription is completed; the formation of phosphodiester bonds ceases, the RNA-DNA hybrid dissociates, and RNA polymerase releases the DNA.
Identifier: GO:0060566
Synonyms: positive regulation of DNA-dependent transcription, termination; positive regulation of DNA-templated transcription, termination; positive regulation of termination of DNA-dependent transcription; positive regulation of transcription termination, DNA-dependent
Parent terms: is a regulation of termination of DNA-templated transcription; is a positive regulation of protein-containing complex disassembly; is a positive regulation of DNA-templated transcription
Regulates: positively regulates DNA-templated transcription termination
Child terms with annotated genes: positive regulation of termination of RNA polymerase II transcription (5)
